Set: acute promyelocytic leukemia
Species: Homo sapiens
Database: Harmonizome dataset GAD Gene-Disease Associations
Description: An acute myeloid leukemia (AML) in which abnormal promyelocytes predominate. It is characterized by the t(15;17)(q22;q12) translocation. There are two variants: the typical and micro granular (hypo granular) variant. This AML is particularly sensitive to treatment with all trans-retinoic acid and has a favorable prognosis. (WHO, 2001) -- 2003. An acute myeloid leukemia (AML) in which abnormal promyelocytes predominate. It is characterized by the t(15;17)(q22;q12) translocation. There are two variants: the typical and microgranular variant. This AML is particularly sensitive to treatment with all trans-retinoic acid and has a favorable prognosis. (WHO, 2001) (Experimental Factor Ontology, EFO_0000224)
Set type: disease
Association: gene-disease associations curated from genetic association studies
Measurement: genetic association by data aggregation from genome-wide association and other genetic association studies

Genes (1):
- FLT3 (fms related receptor tyrosine kinase 3)
